Organism: Homo sapiens
Source: Alliance of Genome Resources disease annotations
Evidence codes: IAGP association of genotype and phenotype; IEA electronic annotation

Associated genes (1):
- ORC6 (origin recognition complex subunit 6): implicated via orthology, IEA based on Orc6 (Dme) | implicated, IAGP

Disease: Meier-Gorlin syndrome 3
A Meier-Gorlin syndrome that has material basis in homozygous or compound heterozygous mutation in the ORC6 gene on chromosome 16q11.
Identifier: DOID:0080514
Synonyms: MGORS3; ORC6-RELATED CONDITION
Parent terms: is a autosomal recessive disease; is a Meier-Gorlin syndrome
